Organism: Homo sapiens
Source: KEA3, The Kinase Library library
Content: substrates predicted from peptide-array kinase motifs

Predicted substrates (776):
ABL1, ABLIM1, ABLIM3, ABRAXAS2, ACACB, ADAM17, ADCY6, ADD1, ADGRL2, ADGRL3, AHCTF1, AHNAK, AJM1, AKAP11, AKAP12, AKAP5, AKAP9, ALKBH5, ALPL, ALS2, AMOTL1, ANK2, ANKRD27, ANKRD55, APBA1,
APBA2, APC, APC2, ARAP2, ARAP3, ARFGAP2, ARFGEF1, ARHGAP20, ARHGAP21, ARHGAP22, ARHGAP23, ARHGAP30, ARHGAP31, ARHGAP32, ARHGAP33, ARHGAP45, ARHGAP6, ARHGAP9, ARHGEF17, ARHGEF2, ARHGEF7, ARID1A, ATAD2, ATF4, ATN1,
ATP5IF1, AURKB, BAHD1, BAIAP2L1, BBX, BCAR1, BCAS3, BCL11B, BCOR, BECN1, BEND3, BICC1, BIN2, BLM, BLTP1, BLTP3B, BLVRA, BMAL1, BOD1L1, BRCA2, BRCC3, BRD1, BRWD1, BSDC1, BSN,
BTK, C2CD2L, CAMSAP2, CAPN1, CARD11, CARMIL2, CAVIN2, CBY1, CCAR1, CCDC18, CCDC85A, CCDC85C, CCDC88A, CCDC88B, CCNY, CCR7, CCT3, CD22, CDC14A, CDC23, CDC25C, CDC26, CDC42BPA, CDC42EP4, CDK14,
CDK17, CDK18, CDK5R1, CDK5RAP2, CDR2, CDT1, CDYL2, CELSR3, CENPI, CEP170, CEP41, CEP57, CEP85L, CERT1, CFI, CFTR, CGN, CGNL1, CHAF1A, CHAT, CHMP1A, CIAPIN1, CIC, CIITA, CLASP1,
CLIP1, CNPY2, COBL, COG3, CPPED1, CPS1, CRTC1, CRTC2, CRTC3, CTNND1, CUEDC1, CUL4A, CUX1, CYP7B1, CYS1, DAB2IP, DAPK2, DAZL, DCAF10, DCLRE1A, DCUN1D4, DDX28, DEF6, DELE1, DENND1A,
DENND1B, DENND3, DENND6A, DEPDC7, DGKZ, DHX57, DIAPH1, DLG5, DMWD, DNAJC21, DNAJC7, DOCK7, DOCK8, DOK3, DSP, DTX1, DTX2, DVL3, E2F1, ECT2, EDC4, EEIG1, EEPD1, EGFR, EIF3M,
EIF4ENIF1, EIF4G1, EIF4G2, EIF4G3, ELAVL1, EML3, ENDOG, ENTREP3, EP300, EPB41, EPB41L3, EPB41L4A, EPN2, EPN3, EPS15L1, EPS8L1, ERBB2, ERBIN, ERC1, ERCC6L, ESD, EVL, EXPH5, FADD, FAM117B,
FAM135A, FAM171B, FAM199X, FAM219A, FAM53B, FAM91A1, FASN, FBXO42, FCHO2, FCMR, FEZ1, FGD1, FGD6, FHIP1B, FLNA, FLNB, FMN2, FMNL2, FMNL3, FNDC3B, FOXO1, FOXO3, FRMD4A, FRMD4B, FRMPD3,
FRS2, FRY, FRYL, FYTTD1, GABRB3, GAL, GALNT2, GDI2, GEM, GEMIN5, GFPT1, GIPC1, GLCCI1, GLI1, GLI2, GMPR2, GNL3L, GOPC, GPI, GPR137C, GPR174, GPSM2, GPSM3, GTSE1, GYS1,
H1-1, HDAC4, HDAC5, HDAC7, HDAC9, HDGFL2, HECW2, HERC1, HERC4, HK2, HNRNPA0, HNRNPA1, HNRNPA1L2, HNRNPA3, HNRNPK, HNRNPM, HOMER3, HOOK1, HRH1, HTT, HUWE1, IGFBP1, INPP5E, INVS, IQGAP1,
IQGAP2, ISCU, ITGB2, ITPKB, ITPRID2, ITSN2, JAK1, JAKMIP1, JAKMIP2, JCAD, JPH2, JPH3, JSRP1, KALRN, KANK1, KANK2, KANSL1L, KCNA2, KCNA5, KCNC4, KCNH2, KCNJ3, KCNK2, KCNK9, KCNN3,
KCNQ5, KCTD20, KDM3A, KIAA0586, KIAA1210, KIAA1217, KIAA1614, KIDINS220, KIF13A, KIF13B, KIF1A, KIF1C, KIF23, KIFC3, KLC1, KLC2, KLC3, KLC4, KMT2D, KRCC1, KRIT1, LAYN, LCP1, LGALS1, LHX3,
LMO7, LMTK2, LRFN1, LRIG3, LRP1, LRRC1, LSM7, LSP1, LSR, LURAP1, LUZP1, LXN, LYL1, LYSMD1, LZTS1, MACC1, MACIR, MAP1A, MAP1B, MAP1S, MAP2, MAP3K12, MAP3K5, MAP3K7, MAP4,
MAP7, MAP7D1, MAP7D2, MAPKBP1, MAPT, MARCHF3, MAST2, MAST3, MAST4, MASTL, MB21D2, MCMBP, MCOLN2, MCU, MED13L, MELK, METTL3, MGRN1, MICAL3, MID1, MID2, MINK1, MISP, MKI67, MKNK1,
MLIP, MLLT10, MLPH, MME, MNAT1, MON1A, MPL, MRPL17, MSR1, MTCL2, MTFR1L, MTMR2, MTMR3, MTMR4, MTOR, MTRR, MTSS2, MTUS1, MUC16, MYCN, MYH1, MYH11, MYH15, MYH2, MYH3,
MYH6, MYH7, MYLK2, MYO18A, MYO9A, MYOM2, MYRIP, NAA35, NADK, NAV1, NAV2, NCAPH2, NCF1, NCOA6, NCOR2, NEB, NEK1, NEK3, NEK6, NET1, NFATC1, NFRKB, NKRF, NOAZFP, NOL10,
NOP2, NOP56, NOP58, NOSIP, NPR1, NRIP1, NSFL1C, NSUN5, NUP98, OSBPL10, OSBPL3, OSBPL7, OTOP3, P2RY1, P2RY2, PAK6, PAPOLG, PARP1, PCDH12, PCTP, PDE11A, PDE3A, PDE3B, PDZD2, PEAK1,
PELI1, PELP1, PER2, PEX3, PFDN4, PGAM1, PGAM4, PGK1, PGM1, PHLDB2, PHLPP2, PI4KB, PIEZO2, PIK3R1, PIK3R4, PIKFYVE, PIM3, PIP5K1A, PIP5K1B, PITPNM1, PKP2, PKP3, PLA2G4C, PLCH1, PLCH2,
PLEC, PLEKHA5, PLEKHA6, PLEKHH2, PLEKHM1, PLEKHM3, PLEKHO1, PLEKHO2, PLIN5, PLK1, PLS3, POM121, POM121C, PPFIA1, PPFIBP1, PPIP5K1, PPIP5K2, PPP1R12A, PPP1R12B, PPP1R13L, PPP2R5D, PPP6R3, PRAG1, PRDX3, PREP,
PRICKLE2, PRICKLE3, PRKAR2A, PRKCI, PRKD1, PRKD2, PRKD3, PRM2, PROB1, PROX1, PRP4K, PRPF8, PRR14, PRRC2A, PRRC2C, PRRT3, PRXL2B, PSD4, PTH, PTPN11, PTPN13, PTPN14, PTPN21, PTPN3, PTPN5,
PTPN7, PUM1, PVALB, R3HCC1, RAB11FIP1, RAB11FIP2, RAB18, RAB29, RAB3IP, RABEP1, RAI1, RAI14, RALGAPA1, RALGPS2, RANBP1, RANBP2, RAP1A, RAP1B, RAP2A, RAP2B, RAP2C, RAPGEF2, RARA, RARG, RASGRP2,
RASIP1, RBBP6, RBM17, RBM22, RBM5, RC3H2, RECQL4, REEP1, REEP2, REEP3, REEP4, RELCH, REM2, REPS1, RERE, REXO2, RFFL, RGL2, RGS10, RGS3, RHPN2, RIMS1, RIMS2, RIMS3, RIPOR3,
RNF19A, RNF31, RNF8, RPA1, RPAP3, RPL13, RPL3, RPL4, RPRD1A, RPS17, RPTOR, RRAD, RSBN1, SACK1B, SACK1G, SAMD4A, SASH1, SAXO6, SCD, SCEL, SCLT1, SDCBP, SDCBP2, SDHA, SELENON,
SENP2, SENP6, SENP7, SF1, SF3A3, SF3B1, SFPQ, SGO2, SH2B1, SH2B3, SH2D3C, SH2D5, SH3BP4, SH3BP5L, SHANK1, SHANK2, SHANK3, SHC3, SHROOM3, SHROOM4, SIPA1L2, SIRT1, SIRT7, SKIC2, SLAIN1,
SLAIN2, SLC12A4, SLC14A2, SLC16A3, SLC18B1, SLC24A2, SLC2A13, SLC30A1, SLC35H1, SLC39A4, SLC45A4, SLC51B, SLC8A1, SLC8A2, SLC8A3, SLC9A5, SLX4, SMARCC1, SMC5, SMTN, SNRK, SNRNP200, SNTB2, SORBS1, SOX5,
SOX6, SP140, SPAG5, SPAG9, SPAST, SPECC1, SPEG, SPHK2, SPIRE2, SPTAN1, SRCAP, SREBF1, SRGAP1, SRRM2, SRSF1, SRSF4, SRSF9, SSH1, SSH2, SSH3, STAR, STARD13, STIM1, STIP1, STK11,
STX12, STXBP6, SYNE2, SYNJ1, SYNPO, SYTL3, TAB2, TACC1, TAOK1, TAOK2, TAPT1, TASOR2, TBC1D10A, TBC1D14, TBCC, TC2N, TCOF1, TDP1, TELO2, TENM4, THEMIS, THEMIS2, THOP1, THRAP3, TIAM1,
TJP1, TJP2, TJP3, TLK1, TLN1, TMC5, TMCC1, TMCC2, TMCC3, TMEM100, TMEM200A, TMEM38A, TMEM9B, TNFAIP2, TNKS, TNNC2, TNS1, TNS3, TOR4A, TP53BP2, TP53I11, TRIM25, TRIM32, TRIP10, TRIP12,
TRPA1, TRPV1, TTLL11, TTN, TUBB1, U2SURP, UBA1, UBAP1, UBE3A, UBR1, UBR4, UBR5, ULK1, UQCRC1, USP13, USP31, USP40, USP6NL, USP8, UTP14A, UVSSA, VCPIP1, VIPAS39, VPS13D, VPS50,
WASHC2A, WASHC2C, WDR1, WDR46, WDR7, WDR81, WIPF2, XIRP1, XPA, XRCC2, XRCC5, YAP1, YLPM1, ZCCHC24, ZDHHC5, ZDHHC8, ZFP36L2, ZFYVE26, ZMYND8, ZNF275, ZNF318, ZNF337, ZNF394, ZNF609, ZNF84,
ZNRF2

Kinase: MARK3 (microtubule affinity regulating kinase 3)
